# positive regulation of bone mineralization (GO:0030501)

Organism: Mus musculus
Source: miEAA, GO Annotations indirect mature

microRNAs (130):
- mmu-miR-686
- mmu-miR-23b-3p
- mmu-miR-26a-5p
- mmu-miR-764-5p
- mmu-miR-758-3p
- mmu-miR-5104
- mmu-miR-297a-5p
- mmu-miR-1199-5p
- mmu-miR-495-3p
- mmu-miR-20b-5p
- mmu-miR-3086-3p
- mmu-miR-106b-5p
- mmu-miR-377-3p
- mmu-miR-181a-5p
- mmu-miR-378b
- mmu-miR-466m-3p
- mmu-miR-9-5p
- mmu-miR-511-3p
- mmu-miR-122-5p
- mmu-miR-466e-5p
- mmu-miR-297b-3p
- mmu-miR-3089-5p
- mmu-miR-292a-5p
- mmu-miR-669m-5p
- mmu-miR-410-3p
- mmu-miR-466m-5p
- mmu-miR-374b-5p
- mmu-miR-1192
- mmu-miR-466e-3p
- mmu-miR-466a-5p
- mmu-miR-466p-5p
- mmu-miR-93-5p
- mmu-miR-1187
- mmu-miR-466h-5p
- mmu-miR-3071-5p
- mmu-miR-669f-3p
- mmu-miR-3082-5p
- mmu-miR-466i-3p
- mmu-miR-466n-3p
- mmu-miR-665-3p
- mmu-miR-541-5p
- mmu-miR-335-3p
- mmu-miR-466i-5p
- mmu-miR-1b-5p
- mmu-miR-143-3p
- mmu-miR-140-5p
- mmu-miR-5116
- mmu-miR-23b-5p
- mmu-miR-27a-3p
- mmu-miR-188-5p
- mmu-miR-223-3p
- mmu-miR-669a-5p
- mmu-miR-1897-5p
- mmu-miR-301b-3p
- mmu-miR-190a-5p
- mmu-miR-329-3p
- mmu-miR-2136
- mmu-miR-218-5p
- mmu-let-7b-5p
- mmu-miR-466a-3p
- mmu-miR-362-5p
- mmu-miR-136-5p
- mmu-miR-7b-5p
- mmu-miR-466d-5p
- mmu-miR-466l-5p
- mmu-miR-3065-5p
- mmu-miR-466o-3p
- mmu-miR-5135
- mmu-miR-362-3p
- mmu-miR-5119
- mmu-miR-3074-5p
- mmu-miR-27b-3p
- mmu-miR-338-5p
- mmu-miR-344e-3p
- mmu-miR-466p-3p
- mmu-miR-669f-5p
- mmu-miR-691
- mmu-miR-5121
- mmu-miR-687
- mmu-miR-370-3p
- mmu-miR-467f
- mmu-miR-155-5p
- mmu-miR-216b-5p
- mmu-miR-466d-3p
- mmu-miR-503-5p
- mmu-miR-384-3p
- mmu-miR-129-5p
- mmu-miR-694
- mmu-miR-327
- mmu-miR-1930-5p
- mmu-miR-675-3p
- mmu-miR-669m-3p
- mmu-miR-466b-3p
- mmu-miR-669p-5p
- mmu-miR-466k
- mmu-miR-15a-5p
- mmu-miR-17-5p
- mmu-miR-30e-5p
- mmu-miR-324-3p
- mmu-miR-669l-5p
- mmu-miR-297b-5p
- mmu-miR-24-3p
- mmu-miR-1264-3p
- mmu-miR-290a-5p
- mmu-miR-3967
- mmu-miR-106a-5p
- mmu-miR-467g
- mmu-miR-344d-3p
- mmu-miR-466f-3p
- mmu-miR-669b-5p
- mmu-miR-804
- mmu-miR-29b-3p
- mmu-miR-677-5p
- mmu-miR-1896
- mmu-miR-466j
- mmu-miR-1942
- mmu-miR-19b-3p
- mmu-miR-1198-5p
- mmu-miR-5101
- mmu-miR-124-3p
- mmu-miR-501-5p
- mmu-miR-297c-5p
- mmu-miR-20a-5p
- mmu-miR-298-5p
- mmu-miR-3072-3p
- mmu-miR-1195
- mmu-miR-706
- mmu-miR-466c-3p
- mmu-miR-875-3p
- mmu-miR-5098
